Autophagy
Danio rerio, FishEnrichr library KEGG 2019

Set type: genes taking part in a curated pathway

Genes (158):
map2k2a, hif1ab, irs1, stk11, mapk9, dapk3, wipi2, hrasb, atg16l2, rragca, pik3r2, zgc:100918, prkacab, mtmr4, map3k7, akt2l, itpr1b, zgc:73226, pdpk1b, dapk1, nrbf2b, lamp1a, raf1b, mtmr3, eif2ak3,
lamp1b, akt2, mlst8, atg16l1, stx17, badb, rps6kb1b, ptena, vmp1, ambra1b, prkacaa, pik3ca, mapk1, atg5, ctsla, eif2ak4, ctsba, ddit4, rragd, hmgb1a, mrasa, atg13, ppp2cab, tsc1b, mapk10,
pik3r3b, prkcq, atg4c, bnip4, igf1rb, rraga, akt3b, atg7, dapk2b, igbp1, atg14, bcl2l1, ern2, rptor, atg4a, igf1ra, rragcb, ins, insb, irs2a, camkk1b, akt1s1, rab7b, ctsd, itpr1a,
uvrag, raf1a, zgc:55558, irs4a, prkcdb, mrasb, atg101, rab33ba, pik3r1, rhebl1, ambra1a, map2k2b, napsa, wipi1, dapk2a, atg4da, rras, hmgb1b, atg3, si:ch211-11n16.2, zfyve1, gabarapb, mtmr14, bnip3, gabarapa,
ctsl.1, pik3r4, prkaa1, sh3glb1a, atg9a, vamp8, eif2s1b, rps6kb1a, tsc2, rab7a, mapk8a, atg12, atg10, deptor, becn1, ppp2cb, snap29, ulk1b, mapk8b, pik3cb, nras, hrasa, bcl2a, rb1cc1, ulk2,
atg2a, cflara, tp53inp2a, atg4b, si:dkey-240h12.4, atg9b, supt20h, sh3glb1b, tsc1a, ctsbb, prkacba, traf6, bcl2b, rubcn, kras, prkaa2, pik3cd, rras2, akt1, prkcda, ppp2caa, rheb, map2k1, mtor, mapk3,
ptenb, akt3a, prkacbb, ulk1a, pik3c3, irs2b, ctslb, gabarapl2
